Organism: Homo sapiens
Source: MSigDB 2026.2.Hs, Human Phenotype Ontology

Members (9):
- KMT2D (lysine methyltransferase 2D)
- STRA6 (signaling receptor and transporter of retinol STRA6)
- SLC34A2 (solute carrier family 34 member 2)
- SFTPC (surfactant protein C)
- FOXF1 (forkhead box F1)
- KDM6A (lysine demethylase 6A)
- CAPNS1 (calpain small subunit 1)
- GUF1 (GTP binding elongation factor GUF1)
- DNM1L (dynamin 1L)

Gene set: HP_ABNORMAL_PULMONARY_ALVEOLAR_SYSTEM_MORPHOLOGY
Abnormal pulmonary alveolar system morphology. A structural abnormality of the pulmonary acinus, alveolar parenchyma, or alveoli. [https://orcid.org/0000-0003-0113-912X]
Exact source: HP:0033137
